Organism: Macaca mulatta
Source: Gene Ontology annotations
Aspect: molecular function
Evidence codes: IBA biological aspect of ancestor; IEA electronic annotation

Genes annotated directly (1):
- NANS: enables, IBA; IEA

GO term: N-acylneuraminate-9-phosphate synthase activity
Catalysis of the reaction: H2O + phosphoenolpyruvate + N-acyl-D-mannosamine 6-phosphate = phosphate + N-acylneuraminate 9-phosphate.
Identifier: GO:0047444
Synonyms: N-acetylneuraminic acid phosphate synthase activity
Parent terms: is a transferase activity, transferring alkyl or aryl (other than methyl) groups
